Organism: Mus musculus
Source: Gene Ontology annotations
Aspect: biological process
Evidence codes: IDA direct assay; IEA electronic annotation; ISO sequence orthology

Genes annotated directly (6):
- Ccdc3 (coiled-coil domain containing 3): involved in, IEA
- Apoc2 (apolipoprotein C2): involved in, IEA; ISO
- Apoe (apolipoprotein E): involved in, IEA
- Apoc3 (apolipoprotein C-III): involved in, ISO
- Apoc1 (apolipoprotein C-I): involved in, IEA; ISO
- Il1b (interleukin 1 beta): involved in, IDA PMID:16865359

Further genes annotated to more specific terms (117):
Alk, Adra2a, Lpin1, Fgf15, Bmp5, Cyp7a1, Lpcat1, Srebf1, Bmp2, Apobec1, Mup1, Ncor1, Abca2, Hrh1, Ormdl1, Pik3cg, Apoa2, Nr0b1, Ceacam2, Sik1, Dkk3, Mir214, Tmx1, Plin1, Ins2,
Fmo4, Cnr1, Acadvl, Pde3b, Sorl1, Brca1, Pibf1, Ccnc, Appl2, Ggcx, Akt1, Insig1, Endou, Fmo1, Mfsd2a, Mir199a-2, Pak4, Nfkb1, Esr1, Prmt3, Angptl4, Marchf6, Cop1, Mup2, Sirt1,
Asxl3, Pde8b, Sphk1, Bscl2, Atg7, Mup4, Klhl25, Mup11, Gpld1, Wnt4, Adora1, Rest, Ch25h, Dkkl1, Nr1h4, Pdgfb, Wdtc1, Ins1, Prkaa1, Malrd1, Snai2, Dgat2, Idi2, Gimap3, Fancd2os,
Erlin1, Fmo2, Sirt2, Insig2, Snai1, Crtc3, Kif12, Pdgfa, Slc22a13, Mup3, Chlsn, Trib3, Dcaf5, Ubr4, Acacb, Ormdl2, Gimap5, Ppp1ca, Gper1, Hcar1, Cidec, Prox1, Tnf, Apod, Fmc1,
Ceacam1, Gfi1, Mup5, Cdk8, Etfbkmt, Sirt4, Sox9, Atp1a1, Obp2a, Hcar2, Cidea, Plin5, Kat2b, Erlin2, Ormdl3, Acadl, Serpina12

GO term: negative regulation of lipid metabolic process
Any process that stops, prevents, or reduces the frequency, rate or extent of the chemical reactions and pathways involving lipids.
Identifier: GO:0045833
Synonyms: down regulation of lipid metabolic process; down-regulation of lipid metabolic process; downregulation of lipid metabolic process; negative regulation of lipid metabolism
Parent terms: is a negative regulation of metabolic process; is a regulation of lipid metabolic process
Regulates: negatively regulates lipid metabolic process
Child terms with annotated genes: negative regulation of isoprenoid metabolic process (1); negative regulation of fatty acid metabolic process (43); negative regulation of steroid metabolic process (29); negative regulation of lipid catabolic process (34); negative regulation of lipid biosynthetic process (72); negative regulation of lipoprotein lipid oxidation (1); negative regulation of triglyceride metabolic process (20); negative regulation of phospholipid metabolic process (6)
